CCR5
Rattus norvegicus, Institute of Bioinformatics, Enrichment Map gene sets

Note: members projected from human orthologs

Genes (27):
Syk, Chuk, Mapk3, Cd4, Ptk2b, Akt1, Pik3r1, Nfkbia, Ikbkb, Ccl7, Stat1, Grb2, Ccl12, Ccl11, Ccl4, Afp, Rela, Cfl1, Stat5a, Ptpn6, Psma5, Mapk14, Mapk1, Ccl5, Ccr5,
Ccl2, Stat3
